U5 snRNP
Arabidopsis thaliana, Gene Ontology annotations

A ribonucleoprotein complex that contains small nuclear RNA U5, a heptameric ring of Sm proteins, as well as several proteins that are unique to the U5 snRNP, most of which remain associated with the U5 snRNA both while the U5 snRNP is free or assembled into a series of spliceosomal complexes.

Identifier: GO:0005682
Synonyms: snRNP U5
Parent terms: is a spliceosomal snRNP complex
Aspect: cellular component
Evidence codes: IBA biological aspect of ancestor; IEA electronic annotation

Genes annotated directly (1):
- AT2G18740 (Small nuclear ribonucleoprotein family protein): part of, IBA; IEA

Genes annotated directly: part of, IBA (18):
SmD3, AT1G03140, smB, AT1G20580, AT5G44500, AT1G66510, YLS8, AT3G62840, AT5G13970, AT2G47640, AT4G38780, SNRNP-G, AT3G11500, AT4G02840, AT3G07590, AT5G13310, SUS2, AT1G54590

Genes annotated directly: part of, IEA (4):
- AT2G43770 (Transducin/WD40 repeat-like superfamily protein)
- AT4G30330 (Small nuclear ribonucleoprotein family protein)
- AT5G09390 (CD2-binding protein-like protein)
- U5.10 (ncRNA)
